Organism: Danio rerio
Source: FishEnrichr
Each entry lists genes taking part in a curated pathway.

GPCRs, Class C Metabotropic glutamate, pheromone WP1373: grm3, grm1a, grm4, gabbr2, casr, gprc5c, grm8b, gabbr1a
Heme Biosynthesis WP1314: alad, uros, urod, alas1, cpox, fech, ppox, alas2
ACE Inhibitor Pathway WP468: ace2, bdkrb1, agtr2, ren, agt, aplnra, kng1
bdkrb2: rac1a, iqgap1, bdkrb1, gna13a, crk, pip5kl1, pik3r3b, pak2a
Acetylcholine Synthesis WP476: ache, chka, pcyt1aa, chata, pdha1a
Osteoclast WP1342: ctsk, LOC799203, itgb3b, acp5a, atp6v1g1
NLR Proteins WP1360: ikbkg, rela, chuk, ephb2a, map3k7, mapk8a, erbin, ikbkb

Collection: WikiPathways 2018
